Disease: rheumatic fever
Species: Rattus norvegicus
Database: Rat Genome Database disease ontology annotations
Description: A connective tissue disease that develops from an antecedent Group A Streptococcal pharyngeal infection and has symptom carditis, has symptom polyarthritis, has symptom chorea, has symptom erythema marginatum, has symptom subcutaneous nodules, has symptom arthralgia, has symptom prolonged PR interval, and/or has symptom fever.
Identifier: DOID:1586
Synonyms: Acute Articular Rheumatism; Acute Articular Rheumatisms; Acute Rheumatic Arthritides; Acute Rheumatic Arthritis; Acute Rheumatic Fever; Acute Rheumatic Fevers
Parent terms: is a rheumatic disease; is a arthritis; is a Streptococcal Infections
Child terms with annotated genes: rheumatic heart disease (24)
Evidence codes: ISO sequence orthology

Genes annotated directly (5):
- RT1-Ba (RT1 class II, locus Ba): ISO PMID:17559688 | susceptibility, ISO PMID:15789899
- Gc (vitamin D binding protein): ISO PMID:2737695
- Icam1 (intercellular adhesion molecule 1): ISO PMID:14567831
- RT1-Db1 (RT1 class II, locus Db1): ISO PMID:17559688
- RT1-Bb (RT1 class II, locus Bb): ISO PMID:17559688

Further genes annotated to more specific terms (20):
- Acta2 (actin alpha 2, smooth muscle)
- Bax (BCL2 associated X, apoptosis regulator)
- Cd209d (CD209d molecule)
- Cd36 (CD36 molecule)
- Col1a1 (collagen type I alpha 1 chain)
- Col3a1 (collagen type III alpha 1 chain)
- Gapdh (glyceraldehyde-3-phosphate dehydrogenase)
- Gsn (gelsolin)
- Igf1 (insulin-like growth factor 1)
- Inhba (inhibin subunit beta A)
- Lef1 (lymphoid enhancer binding factor 1)
- Mir155 (microRNA 155)
- Mmp9 (matrix metallopeptidase 9)
- Sele (selectin E)
- Snai1 (snail family transcriptional repressor 1)
- Socs1 (suppressor of cytokine signaling 1)
- Twist1 (twist family bHLH transcription factor 1)
- Vcam1 (vascular cell adhesion molecule 1)
- Zeb1 (zinc finger E-box binding homeobox 1)
- Zeb2 (zinc finger E-box binding homeobox 2)
